Organism: Homo sapiens
Source: Probes & Drugs

Targets (13):
- PDE10A (phosphodiesterase 10A): inhibitor; biochemical pActivity 9.0; cellular pActivity 8.15
- PDE11A (phosphodiesterase 11A): biochemical pActivity 6.53
- PDE2A (phosphodiesterase 2A): biochemical pActivity 5.92
- PDE3A (phosphodiesterase 3A): biochemical pActivity 5.48
- PDE4A (phosphodiesterase 4A): biochemical pActivity 5.23
- PDE5A (phosphodiesterase 5A): biochemical pActivity 6.94
- PDE6A (phosphodiesterase 6A): biochemical pActivity 7.36
- PDE7A (phosphodiesterase 7A): biochemical pActivity 4.95
- SLC28A2 (solute carrier family 28 member 2): biochemical pActivity 5.79
- SLC29A1 (solute carrier family 29 member 1 (Augustine blood group)): biochemical pActivity 6.02
- SLC29A2 (solute carrier family 29 member 2): biochemical pActivity 6.02
- SLC29A3 (solute carrier family 29 member 3): biochemical pActivity 6.02
- TMEM97 (transmembrane protein 97): biochemical pActivity 5.47

Compound: THPP-1
